Organism: Homo sapiens
Source: miEAA, miRTarBase mature

microRNAs (10):
- hsa-miR-124-3p
- hsa-miR-18a-5p
- hsa-miR-18b-5p
- hsa-miR-346
- hsa-miR-4724-5p
- hsa-miR-4735-3p
- hsa-miR-548at-5p
- hsa-miR-561-3p
- hsa-miR-708-3p
- hsa-miR-7844-5p

microRNA set: RAD51AP1
